Organism: Mus musculus
Source: miEAA, GO Annotations indirect mature

microRNAs (3):
- mmu-miR-26a-5p
- mmu-miR-297a-5p
- mmu-miR-324-3p

microRNA set: cohesin complex (GO:0008278)
